# hsa-miR-300

Organism: Homo sapiens
Source: Harmonizome dataset TargetScan Predicted Nonconserved microRNA Targets
Set type: microRNA
Association: target gene-microRNA associations predicted using nonconserved miRNA seed sequences
Measurement: association by computational motif search

microRNA 300. microRNAs (miRNAs) are short (20-24 nt) non-coding RNAs that are involved in post-transcriptional regulation of gene expression in multicellular organisms by affecting both the stability and translation of mRNAs. miRNAs are transcribed by RNA polymerase II as part of capped and polyadenylated primary transcripts (pri-miRNAs) that can be either protein-coding or non-coding. The primary transcript is cleaved by the Drosha ribonuclease III enzyme to produce an approximately 70-nt stem-loop precursor miRNA (pre-miRNA), which is further cleaved by the cytoplasmic Dicer ribonuclease to generate the mature miRNA and antisense miRNA star (miRNA*) products. The mature miRNA is incorporated into a RNA-induced silencing complex (RISC), which recognizes target mRNAs through imperfect base pairing with the miRNA and most commonly results in translational inhibition or destabilization of the target mRNA. The RefSeq represents the predicted microRNA stem-loop. [provided by RefSeq, Sep 2009] (NCBI Entrez Gene Database, 100126297)

Genes (474):
CCDC66, CRISP1, SWSAP1, ATG10, DHX33, ANKRD31, HCCS, TES, DCUN1D5, TNFSF8, POLR1B, ACTBL2, PENK, OTUD6B, CXCL9, MTSS1, BST1, TUT4, FAM9C, BAG1, USP1, KLHL35, EGFL6, RTKN2, MAGT1,
ZFY, SEC22C, CD300LG, GPR34, LGALS8, NXT2, ZNF611, TXNRD3, AADAC, TMEM14B, KLHL20, FBXO34, RPS16, CLPX, RAB11FIP2, RWDD3, VPS29, TMEM14C, ACP1, TP53BP1, AIFM2, ZNF841, TEK, GPR180, OR2L13,
ABCA9, PDGFC, ZNF619, PTGS2, CNEP1R1, CEP128, IL20, CEP85L, CRELD2, METTL21C, HINT3, RAPGEF6, FUS, PARP3, MRS2, FKBP7, EXD2, SSTR2, TUSC1, TMEM231, ABCD3, PKHD1L1, DDIT3, ZNF558, DDX52,
MSR1, PLG, CAND1, ZNF501, IGFBP1, EIF2B5, RNF187, LVRN, ART3, KIF11, ZNF22-AS1, WLS, RBPMS2, WDR37, PCDHB4, UTY, CARD16, CD1C, ANKS1B, ATP5MJ, CENPN, ACADM, MMRN1, UBE2C, FOXRED2,
KCTD3, CNOT7, PGLYRP4, NPY1R, LINC01465, TRMT10A, BEAN1, ARMC8, PDE1C, DISC1, SLC25A36, ZNF616, CSKMT, ADAT2, GABRA6, KRT73, RRP15, UCHL5, MYO1B, PLPP3, NUTM2D, BLOC1S5, ZWILCH, LANCL2, CNTNAP3B,
MMP13, XPA, MPZL2, RHPN2, FH, PCDHA9, AGL, ZNF626, CD200R1, ARPP19, DEPTOR, HNRNPLL, GTF2H1, SNAPC1, GPR65, ZNF28, P2RY13, NEDD1, ZDHHC20, ZNF595, SAMD3, MAT2B, SPRYD7, RFFL, AMN1,
TCTN3, RBM26, FBXO5, DBT, VCF2, CENPC, KIF23, FBXL20, PDGFD, COG2, SPG21, DAZ4, SGO2, DAZ3, DAZ2, NLE1, ZNF799, SEC14L2, DAZ1, UPF3A, MAPK1, FRG2, DCUN1D3, WFDC8, LEAP2,
OAS2, CASP6, MET, FRG2C, IRAK1BP1, SLITRK6, PIK3C2G, NIPA2, ZNF443, STARD5, LDB2, IL24, MYL12B, PDK4, CYB5D1, SLC25A24, DPPA3, ACSL3, C1orf185, RPL37, RNF114, PALS1, ASTN2, TMEM128, PLXNA4,
INAVA, STX17, TMEM87B, AHCTF1, UBL3, LCORL, SLAIN2, CGGBP1, THUMPD1, CXCR4, C3orf80, CD46, BAGE, SYCP1, RPL35A, PCDH11X, LEPROTL1, ZNF398, PDE5A, GTF2F2, THSD7B, MEGF9, PCDH11Y, PIGK, VCPKMT,
FAM149B1, PAAF1, FEZ2, KDELR3, UST, ARPP21, PHYHIPL, CD2AP, VWA5A, SMCHD1, LBR, NOL8, UBLCP1, NUDCD1, SLC35A5, CYP2C8, SLC1A2, CCDC34, GRM8, SERPINB9, RPS6KB1, CSF2RB, ZNF709, USP18, NCKAP1,
ANXA2R, IL13, HNRNPL, EIF3A, TMEM161B, EIF3B, PLCL1, LIN52, CLN6, NECTIN1, ARHGEF28, ZNF831, CAV2, ARHGAP21, COL4A1, XIRP2, GSTCD, UBR3, NUP160, CLEC7A, SMC2, NAP1L3, CNTN3, KANK2, FSTL1,
TFAM, GLRB, NETO1, ISL2, GATB, TBC1D10A, COX6A1, TMEM87A, MICU3, GNAI1, TBC1D32, ZNF697, RC3H1, TNFRSF19, MMAA, PCDH20, EPB41L5, SESTD1, HOOK1, APAF1, C8orf34, B4GALT6, CR1, HDAC8, CDC23,
LPP, PTP4A1, ERICH3, HOOK3, KLF3, AARD, SLC6A14, PIGX, ATG2B, ADGRA3, FCHO2, ORC4, RAB29, PRKDC, SART3, ADORA3, ARHGAP8, ZBTB1, PLCH1, HIF3A, PRR5-ARHGAP8, OCLN, EEPD1, PLA2R1, MIS12,
PELI1, CXCL3, EPHA3, HBEGF, MAP7D2, UPP2, ZNF721, BTF3L4, MPEG1, ZBTB10, KIF1B, AKAP19, USP42, ETV3, ZNF322, CISD2, GPCPD1, PNN, HSPA13, CD40, SERHL2, TMEM267, HEY1, RNASEH1, CAAP1,
RAB27B, ZMYM1, CHRAC1, SH2D1B, NAV3, NOL6, C1orf53, PHTF2, MAP9, ZNF680, SERBP1, SHTN1, ZNF684, TXNDC9, UGT3A1, PNPLA4, KGD4, NTN4, MTFMT, GLG1, RPS20, CXCL6, CHRDL1, FOXO3, ASB8,
EXT2, GZMK, L2HGDH, SANBR, GOLM1, TWSG1, NEDD4, SNX30, PARD3, WDR7, ABCD2, POPDC3, LCOR, ANKRD17, MID1, AURKA, ANKRD22, KCNMB2, ADRA1B, SMNDC1, MCM6, ZC3H11A, TRIM21, SERPINB11, ZFP36,
ITGA4, NUP98, TIMM8A, MORN4, SREK1IP1, AIMP2, PDXK, TRIM44, SLTM, CSPP1, CDKL2, GRPEL2, ITGAV, SAR1A, TSFM, SNX18, VIPR1, EXOC8, CASQ1, ASB5, RBM7, HACD4, ABRA, ZNF655, TMPRSS11D,
UBXN8, PCDH17, AACS, BRD7, HIVEP2, ZNF706, MMS22L, FAM218A, TCTN2, FGL2, TCHP, SEMA3C, FILIP1L, SEC23IP, SEC22A, F2RL2, DPP6, SDHAF3, KRTAP9-9, EFCAB14, HDDC2, ENTPD1, NFIA, VEGFA, TGDS,
PRDM1, LRRTM2, GNA13, KLB, EMSY, GYPA, NGEF, NUP50, SYNPO2, KDM5A, G3BP2, MOB1B, STRN4, ADAMTS3, NCOA6, BAIAP2, PPP6C, TRIP11, PAPOLG, GNB4, SLC12A6, HMBOX1, NEK5, NAP1L2

Link: http://www.targetscan.org/cgi-bin/targetscan/vert_70/targetscan.cgi?mirg=hsa-miR-300
